Disease: autosomal dominant nonsyndromic deafness 15
Species: Drosophila melanogaster
Database: Alliance of Genome Resources disease annotations
Description: An autosomal dominant nonsyndromic deafness that is characterized by postlingual onset with high frequency progressive hearing loss and has material basis in mutation in the POU4F3 gene on chromosome 5q32.
Identifier: DOID:0110546
Synonyms: autosomal dominant deafness 15; autosomal dominant deafness 52; autosomal dominant nonsyndromic deafness 52; AUTOSOMAL DOMINANT NONSYNDROMIC HEARING LOSS 15; DEAFNESS, AUTOSOMAL DOMINANT 42; DFNA15
Parent terms: is a autosomal dominant nonsyndromic deafness
Evidence codes: IEA electronic annotation

Associated genes (1):
- acj6 (abnormal chemosensory jump 6): implicated via orthology, IEA based on POU4F3 (Hsa), Pou4f3 (Mmu)
